Transcription factor: ZNF419 (zinc finger protein 419)
Species: Homo sapiens
Database: ChEA3 tissue library, osteoblast
Content: genes co-expressed with the factor in samples of this tissue

Co-expressed genes (300):
SMG1P7, CLTCL1, OGT, FAM219B, IL18BP, ZNF773, GON4L, GPR135, ZNF251, NRBP2, ZMYM6, SS18, ZNF354A, ZNF234, NPHP3, THBS3, GOLGA8B, KLC1, ZNF224, TUBE1, GATAD1, ITGAV, BTBD19, GCNA, SKIL,
ZNF561, GABBR1, TTC13, ZNF605, ZNF84, ZNF767P, FEM1B, SPIN3, GLS, ZNF418, RNF207, BTAF1, DMTF1, UBE2Q2P1, ACAD11, HERC2P9, CDKN2B, CDC16, SLC2A11, PRPF39, ZNF154, PABPC1L, GPBP1L1, KIAA0753, DAAM1,
AC063976.7, ZFC3H1, DYNLT4, RBM39, ZNF841, RABGGTB, TTC14, SUPT7L, LINC01347, RRN3P1, ZNF514, GNB3, SENP6, KHDC4, ZNF248, FNBP4, EP400P1, EOGT, TUSC3, ZNF587, ZNF189, RBM48, CAPRIN2, VPS13A, ERV3-1,
ZNF549, SUPT20H, CHST15, RNF146, TBC1D3B, INTS6L, CYP2R1, ZNF320, ZNF117, FAM156A, MARCKSL1P1, EME2, PLXNA3, ZNF671, MZF1, ROR1, STK38, AC024560.3, CCNL2, LMO7, MYL5, MARK3, CCNT2, AMT, RNPC3,
PPIP5K1, SMARCD3, NCKAP5L, LUC7L, MFN1, ZNF600, BCLAF3, MIA2, MICAL3, LENG8, SRSF11, CYP2E1, RP11-295P9.13, RCOR3, ZNF83, CDC42SE1, DNAJC10, COG3, QRICH2, GARIN1A, HPX, ZMYM5, N4BP2L2, SS18L1, ZNF18,
GTPBP2, PRSS53, ZNF577, NCOA3, AOPEP, ZNF211, INHA, HERC2P2, RP4-800G7.2, AF011889.5, ZNF846, ZNF783, POLI, SCART1, ZKSCAN7, RNF215, L3HYPDH, ADCY10P1, CSRNP2, ZNF449, RP11-419C5.2, NFAT5, ALG13, CALML6, DCAF17,
IFITM10, NDUFAF7, LAT, KRABD4, HERPUD1, POGLUT1, CMKLR2, PLGLB1, WASH5P, RBM5, PKD1P6, RGL4, TREH, GOLM2, ADAM9, CEACAM19, NBPF12, MEF2A, FAP, MAP4K5, GOLGB1, WSB1, UBN2, AGO4, ZNF333,
PRKAB2, PDCD6IP, CAMTA2, EFCAB13, LHX4, NPIPB4, ITGA11, ZNF761, PARP6, DNAH1, COG5, CCDC158, MAPK8IP3, INTS3, APBB2, TRIM52, EDIL3, ZNF655, VMP1, ACVR2A, USP32P1, NSUN5P1, ZFP90, ADAMTS7, NKTR,
ZNF789, LAMB1, RP4-631H13.6, EBLN2, ALS2CL, RSKR, PON2, ZNF287, ZMYM2, RNF41, USP48, MBD1, RP11-561B11.2, SLC22A14, RIC1, WDR11, MYSM1, NPIPA1, ZNF12, ZNF606, ATP6V0A1, ZNF160, ITSN2, PHLDB2, CNEP1R1,
HCN3, RALGAPB, ADAM10, SCAND2P, CDK13, POLN, HOOK2, RASSF9, SH3YL1, ADCY6, TRPM4, USP35, GLI4, ENTPD4, ZNF197, ZSCAN30, MRPS31P5, ZNF225, RP11-927P21.5, BRAF, TMPRSS9, DCAF10, ZNF641, PLXNB3, BMS1P1,
UVSSA, PLEKHG2, HIF1A, ARHGAP9, EXTL1, CCDC17, DCUN1D4, PLPP5, GSDMB, FAN1, POMT1, DLG1, MEST, ZFHX2, FADS3, ADAMTS10, GTF2IP12, LCAT, PPP1R12B, CCDC146, MED23, SERTAD4, FNDC3B, PFN1P2, CHFR,
TRAF5, RP11-504P24.3, CSAD, RNF19A, ZNF44, AHSA2P, RYR3, CHD9, PPIEL, ZDHHC17, ZNF75A, DENND6B, GGNBP2, UACA, HHIPL1, OSBPL10, RSRP1, CCDC186, RAB11FIP1P1, PALLD, ANAPC4, PTPRM, HEATR5B, CPEB2, TBC1D29P
